retinitis pigmentosa 71
Caenorhabditis elegans, Alliance of Genome Resources disease annotations

A retinitis pigmentosa that has material basis in mutation in the IFT172 gene on chromosome 2p23.

Identifier: DOID:0110363
Synonyms: RP71
Parent terms: is a autosomal recessive disease; is a retinitis pigmentosa
Evidence codes: IEA electronic annotation

Associated genes (1):
- osm-1 (Intraflagellar transport protein osm-1): implicated via orthology, IEA based on IFT172 (Hsa)
